Organism: Sus scrofa
Source: miEAA, miRBase Cluster precursor

microRNAs (2):
ssc-mir-9845-5, ssc-mir-9845-6

microRNA set: chr17 69657802 69661679
